GO term: L-DOPA binding
Species: Rattus norvegicus
Database: Gene Ontology annotations
Description: Binding to L-DOPA, the modified amino acid (2S)-2-amino-3-(3,4-dihydroxyphenyl)propanoic acid.
Identifier: GO:0072544
Parent terms: is a amino acid binding; is a carboxylic acid binding; is a modified amino acid binding
Aspect: molecular function
Evidence codes: IBA biological aspect of ancestor; IEA electronic annotation; ISO sequence orthology

Genes annotated directly (1):
- Gpr143 (G protein-coupled receptor 143): enables, IEA; IBA; ISO
